Organism: Homo sapiens
Source: DISEASES (Jensen lab), knowledge channel; confidence from 1 to 5

Genes annotated directly (1):
- SLURP1 (secreted LY6/PLAUR domain containing 1): confidence 5, MedlinePlus | confidence 4, UniProtKB-KW

Genes annotated directly: confidence 4, UniProtKB-KW (39):
AAGAB AQP5 CAST CTSC DSG1 DSP GJA1 GJB2 GJB3 GJB4 GJB6 JUP KANK2 KDSR KRT1 KRT14 KRT16 KRT17 KRT6A KRT6B KRT6C KRT83 KRT9 LORICRIN MBTPS2
PERP POMP RHBDF2 RSPO1 SASH1 SERPINB7 SMARCAD1 SNAP29 TAT TRPM4 TRPV3 TUFT1 VPS33B WNT10A

Further genes annotated to more specific terms (1):
- MT-TS1 (mitochondrially encoded tRNA serine 1 (UCN))

Term: palmoplantar keratosis
A keratosis characterized by abnormal thickening of the palms and the soles.
Identifier: DOID:3390
Synonyms: Hyperkeratosis Palmaris et Plantaris; Keratosis Palmaris et Plantaris; Palmoplantar Keratoderma; Palmoplantar Keratodermas; palmo-plantar keratodermas; Palmoplantar Keratoses
Parent terms: is a keratosis; is a Genetic Skin Diseases
Child terms with annotated genes: Bart-Pumphrey syndrome (1); mal de Meleda (1); Vohwinkel syndrome (2); palmoplantar keratoderma-deafness syndrome (2)
